# Regulation of Telomere Capping (GO:1904353)

Organism: Homo sapiens
Source: Enrichr library GO Biological Process 2026
Set type: genes annotated to a Gene Ontology biological process
Resource: http://www.geneontology.org/

Genes (11):
ATM, HNRNPD, NABP2, NBN, RAD50, RTEL1, SMG6, TERF2, TNKS, TNKS2, USP7
